Organism: Homo sapiens
Source: Gene Ontology annotations
Aspect: biological process
Evidence codes: IDA direct assay; ISS sequence or structural similarity

Genes annotated directly (4):
- ALOX12B (arachidonate 12-lipoxygenase, 12R type): involved in, ISS
- ATG7 (autophagy related 7): acts upstream of or within, IDA PMID:12890687
- PORCN (porcupine O-acyltransferase): involved in, ISS
- UGCG (UDP-glucose ceramide glucosyltransferase): involved in, ISS

Further genes annotated to more specific terms (28):
- PPM1A (protein phosphatase, Mg2+/Mn2+ dependent 1A)
- SELENOK (selenoprotein K)
- ZDHHC12 (zDHHC palmitoyltransferase 12)
- NMT1 (N-myristoyltransferase 1)
- ZDHHC7 (zDHHC palmitoyltransferase 7)
- ZDHHC22 (zDHHC palmitoyltransferase 22)
- ZDHHC5 (zDHHC palmitoyltransferase 5)
- ZDHHC18 (zDHHC palmitoyltransferase 18)
- ZDHHC9 (zDHHC palmitoyltransferase 9)
- PPM1B (protein phosphatase, Mg2+/Mn2+ dependent 1B)
- ZDHHC8 (zDHHC palmitoyltransferase 8)
- ZDHHC11 (zDHHC palmitoyltransferase 11)
- ZDHHC14 (zDHHC palmitoyltransferase 14)
- ZDHHC23 (zDHHC palmitoyltransferase 23)
- ATG16L1 (autophagy related 16 like 1)
- ZDHHC15 (zDHHC palmitoyltransferase 15)
- ZDHHC21 (zDHHC palmitoyltransferase 21)
- GLUL (glutamate-ammonia ligase)
- MBOAT4 (membrane bound ghrelin O-acyltransferase MBOAT4)
- ZDHHC17 (zDHHC palmitoyltransferase 17)
- ZDHHC3 (zDHHC palmitoyltransferase 3)
- ZDHHC2 (zDHHC palmitoyltransferase 2)
- ZDHHC19 (zDHHC palmitoyltransferase 19)
- CLIP3 (CAP-Gly domain containing linker protein 3)
- GOLGA7 (golgin A7)
- NMT2 (N-myristoyltransferase 2)
- GPLD1 (glycosylphosphatidylinositol specific phospholipase D1)
- IRGM (immunity related GTPase M)

GO term: protein lipidation
The covalent attachment of lipid groups to an amino acid in a protein.
Identifier: GO:0006497
Synonyms: lipid:protein modification; protein amino acid lipidation
Parent terms: is a protein modification process; part of lipoprotein biosynthetic process
Child terms with annotated genes: N-terminal protein lipidation (4); C-terminal protein lipidation (4); protein octanoylation (1); protein palmitoylation (20); protein myristoylation (4); protein palmitoleylation (1)
